Set: LINC02244
Species: Homo sapiens
Database: Enrichr library lncHUB lncRNA Co-Expression
Set type: genes whose expression correlates most with the named gene across public RNA-seq samples
Resource: https://amp.pharm.mssm.edu/lnchub/

Genes (100):
- CD200 (CD200 molecule)
- ANXA8 (annexin A8)
- TYROBP (transmembrane immune signaling adaptor TYROBP)
- CCDC198 (coiled-coil domain containing 198)
- MATK (megakaryocyte-associated tyrosine kinase)
- MMP24OS (MMP24 opposite strand)
- MEDAG (mesenteric estrogen dependent adipogenesis)
- PGM1 (phosphoglucomutase 1)
- ITGB2 (integrin subunit beta 2)
- CTAGE1 (cutaneous T cell lymphoma-associated antigen 1)
- GALNT9 (polypeptide N-acetylgalactosaminyltransferase 9)
- NPPB (natriuretic peptide B)
- PROCR (protein C receptor)
- PDZK1IP1 (PDZK1 interacting protein 1)
- BST1 (bone marrow stromal cell antigen 1)
- MMP24 (matrix metallopeptidase 24)
- CD68 (CD68 molecule)
- NCF2 (neutrophil cytosolic factor 2)
- GFPT2 (glutamine--fructose-6-phosphate transaminase 2)
- CLEC4E (C-type lectin domain family 4 member E)
- FAM153B (family with sequence similarity 153 member B)
- TNFSF13 (TNF superfamily member 13)
- NNMT (nicotinamide N-methyltransferase)
- HTRA4 (HtrA serine peptidase 4)
- KCNT2 (potassium sodium-activated channel subfamily T member 2)
- RAB40A (RAB40A, member RAS oncogene family)
- RAB7B (RAB7B, member RAS oncogene family)
- LILRB4 (leukocyte immunoglobulin like receptor B4)
- MVP (major vault protein)
- RSPO1 (R-spondin 1)
- HAVCR2 (hepatitis A virus cellular receptor 2)
- TMEM151A (transmembrane protein 151A)
- CFB (complement factor B)
- CHIT1 (chitinase 1)
- SLC12A8 (solute carrier family 12 member 8)
- GM2A (ganglioside GM2 activator)
- HSD3B1 (hydroxy-delta-5-steroid dehydrogenase, 3 beta- and steroid delta-isomerase 1)
- CLTRN (collectrin, amino acid transport regulator)
- SLC28A3 (solute carrier family 28 member 3)
- PLB1 (phospholipase B1)
- HSD3B7 (hydroxy-delta-5-steroid dehydrogenase, 3 beta- and steroid delta-isomerase 7)
- HCFC1R1 (host cell factor C1 regulator 1)
- SLC15A3 (solute carrier family 15 member 3)
- GLIS2 (GLIS family zinc finger 2)
- ITGAX (integrin subunit alpha X)
- ITLN2 (intelectin 2)
- ITLN1 (intelectin 1)
- SNX10 (sorting nexin 10)
- LYG1 (lysozyme g1)
- CALB2 (calbindin 2)
- HAS1 (hyaluronan synthase 1)
- NHERF4 (NHERF family PDZ scaffold protein 4)
- SLITRK4 (SLIT and NTRK like family member 4)
- TPR (translocated promoter region, nuclear basket protein)
- C3 (complement C3)
- TMEM37 (transmembrane protein 37)
- PRG4 (proteoglycan 4)
- OLFML1 (olfactomedin like 1)
- SLAMF8 (SLAM family member 8)
- BICC1 (BicC family RNA binding protein 1)
- UPK3B (uroplakin 3B)
- USP29 (ubiquitin specific peptidase 29)
- CPA4 (carboxypeptidase A4)
- IL18 (interleukin 18)
- CD300LF (CD300 molecule like family member f)
- DOCK11 (dedicator of cytokinesis 11)
- NIT2 (nitrilase family member 2)
- BICDL1 (BICD family like cargo adaptor 1)
- NR1H3 (nuclear receptor subfamily 1 group H member 3)
- HK3 (hexokinase 3)
- TNFSF12-TNFSF13 (TNFSF12-TNFSF13 readthrough)
- SPI1 (Spi-1 proto-oncogene)
- TMEM176A (transmembrane protein 176A)
- SEC14L6 (SEC14 like lipid binding 6)
- SLC6A13 (solute carrier family 6 member 13)
- SBK2 (SH3 domain binding kinase family member 2)
- PILRA (paired immunoglobin like type 2 receptor alpha)
- TMEM140 (transmembrane protein 140)
- CLLU1-AS1 (CLLU1 antisense RNA 1)
- IL32 (interleukin 32)
- PTGIS (prostaglandin I2 synthase)
- TM4SF1 (transmembrane 4 L six family member 1)
- CARHSP1 (calcium regulated heat stable protein 1)
- TFEC (transcription factor EC)
- OSCAR (osteoclast associated Ig-like receptor)
- LIPA (lipase A, lysosomal acid type)
- TNIP1 (TNFAIP3 interacting protein 1)
- BNC1 (basonuclin zinc finger protein 1)
- C1S (complement C1s)
- CRLS1 (cardiolipin synthase 1)
- SMTNL2 (smoothelin like 2)
- CLDN15 (claudin 15)
- SLC7A7 (solute carrier family 7 member 7)
- HNF1B (HNF1 homeobox B)
- SLAMF7 (SLAM family member 7)
- METTL25 (methyltransferase like 25)
- IGSF6 (immunoglobulin superfamily member 6)
- TMEM176B (transmembrane protein 176B)
- ANXA8L1 (annexin A8 like 1)
- LRRN4 (leucine rich repeat neuronal 4)
